Relations of Homo sapiens LZTS2 in curated interaction databases, through Pathway Commons

LZTS2 interacts with ABI2 (IntAct/BioGRID) [PMID 32296183]; ABT1 (IntAct/BioGRID) [PMID 25416956]; ACAD11 (IntAct/BioGRID) [PMID 28514442, 33961781]; ACTR3 (BioGRID) [PMID 34079125]; AEN (IntAct/BioGRID) [PMID 25416956, 32296183]; AFDN (BioGRID) [PMID 29395067, 34079125]; AFG2B (BioGRID) [PMID 29395067]; AGAP1 (IntAct/BioGRID) [PMID 28514442, 33961781]; AGAP3 (IntAct/BioGRID) [PMID 28514442, 33961781]; AGO1 (BioGRID) [PMID 29395067]; AGO2 (BioGRID) [PMID 29395067]; AGO3 (BioGRID) [PMID 29395067]; AIRIM (IntAct/BioGRID) [PMID 25416956, 32296183]; ALG13 (BioGRID) [PMID 29395067]; ALMS1 (BioGRID) [PMID 29395067]; AMOT (BioGRID) [PMID 34079125]; AMPD2 (IntAct/BioGRID) [PMID 28514442, 33961781]; ANAPC2 (BioGRID) [PMID 34079125]; ANK3 (BioGRID) [PMID 34079125]; ANKRD11 (IntAct/BioGRID) [PMID 24722188]; ANKRD36BP1 (IntAct/BioGRID) [PMID 25416956]; AP1M1 (IntAct/BioGRID) [PMID 25416956]; APC (IntAct/BioGRID) [PMID 28514442, 29395067]; ARF6 (BioGRID) [PMID 34079125]; ARHGAP32 (IntAct/BioGRID) [PMID 25416956, 29395067].
LZTS2 interacts with ARMC7 (IntAct/BioGRID) [PMID 25416956]; ARNT2 (IntAct/BioGRID) [PMID 24722188]; ASPM (IntAct/BioGRID) [PMID 28514442, 33961781]; ATG16L1 (BioGRID) [PMID 37689310]; ATOSB (IntAct/BioGRID) [PMID 32296183]; ATPAF2 (IntAct/BioGRID) [PMID 25416956, 25910212]; BAHD1 (IntAct/BioGRID) [PMID 21516116, 25416956, 32296183]; BEX2 (IntAct/BioGRID) [PMID 25416956]; BGN (IntAct) [PMID 32814053]; BIRC6 (BioGRID) [PMID 29395067]; BMS1 (BioGRID) [PMID 35271311]; BMX (BioGRID) [PMID 33961781]; BRCA2 (BioGRID) [PMID 29395067]; BRPF3 (BioGRID) [PMID 31753913]; BTN2A1 (HPRD) [PMID 16189514]; BTRC (BioGRID) [PMID 33420362]; BYSL (IntAct/BioGRID) [PMID 25416956, 32296183]; C11orf52 (BioGRID) [PMID 34079125]; C2CD5 (IntAct/BioGRID) [PMID 28514442, 29395067, 33961781]; C2CD6 (IntAct/BioGRID) [PMID 32296183]; C8orf33 (IntAct/BioGRID) [PMID 25416956]; CABLES1 (BioGRID) [PMID 29395067]; CABP5 (IntAct/BioGRID) [PMID 32296183]; CAMSAP3 (BioGRID) [PMID 29395067]; CARD9 (IntAct/BioGRID) [PMID 25416956].
LZTS2 interacts with CATSPER1 (IntAct/BioGRID) [PMID 32296183]; CAV1 (BioGRID) [PMID 34079125]; CBX8 (IntAct/BioGRID) [PMID 25416956, 32296183]; CCDC12 (IntAct/BioGRID) [PMID 28514442, 33961781]; CCDC187 (BioGRID) [PMID 32296183]; CCDC198 (IntAct/BioGRID) [PMID 25416956]; CCDC85B (IntAct/BioGRID/HPRD) [PMID 16189514]; CCDC88A (BioGRID) [PMID 29395067]; CCNC (IntAct/BioGRID) [PMID 25416956]; CCNG1 (IntAct/BioGRID) [PMID 25416956]; CCNK (IntAct/BioGRID) [PMID 25416956]; CCP110 (BioGRID) [PMID 29395067]; CCSER2 (BioGRID) [PMID 29395067]; CDC23 (IntAct/BioGRID) [PMID 25416956]; CDC42 (BioGRID) [PMID 31871319]; CDH1 (BioGRID) [PMID 25468996]; CDK18 (IntAct/BioGRID) [PMID 25416956]; CDK5 (BioGRID) [PMID 29395067]; CDK5RAP2 (IntAct) [PMID 35709258]; CDKL3 (IntAct/BioGRID) [PMID 25416956]; CDKN1A (IntAct/BioGRID) [PMID 32296183]; CENPJ (BioGRID) [PMID 24613305, 29395067]; CEP112 (BioGRID) [PMID 29395067]; CEP128 (IntAct/BioGRID) [PMID 26638075]; CEP131 (IntAct/BioGRID) [PMID 28514442, 29395067, 33961781].
LZTS2 interacts with CEP135 (IntAct/BioGRID) [PMID 26496610, 26638075, 34079125]; CEP152 (BioGRID) [PMID 29395067]; CEP164 (BioGRID) [PMID 29395067]; CEP192 (BioGRID) [PMID 29395067]; CEP250 (BioGRID) [PMID 23443559]; CEP290 (IntAct/BioGRID) [PMID 28514442, 33961781]; CEP295 (BioGRID) [PMID 29395067]; CEP57L1 (IntAct/BioGRID) [PMID 25416956]; CEP63 (BioGRID) [PMID 24613305]; CEP72 (BioGRID) [PMID 29395067]; CEP85 (BioGRID) [PMID 29395067]; CEP85L (BioGRID) [PMID 29395067]; CFAP206 (IntAct/BioGRID) [PMID 25416956]; CFTR (IntAct) [PMID 36012204]; CGN (BioGRID) [PMID 29395067]; CGNL1 (BioGRID) [PMID 29395067]; CHCHD3 (IntAct/BioGRID) [PMID 25416956]; CHIC2 (IntAct/BioGRID) [PMID 32296183]; CLEC16A (BioGRID) [PMID 36538041]; CLIP4 (IntAct/BioGRID) [PMID 25416956]; CNNM3 (IntAct/BioGRID) [PMID 25416956]; CNOT1 (BioGRID) [PMID 29395067]; CNOT9 (BioGRID) [PMID 29395067]; CNTROB (BioGRID) [PMID 29395067]; COPB1 (BioGRID) [PMID 21988832].
LZTS2 interacts with CPSF4 (IntAct/BioGRID) [PMID 28514442, 33961781]; CRNKL1 (IntAct/BioGRID) [PMID 28514442, 33961781]; CSNK1A1 (BioGRID) [PMID 29395067]; CSNK1D (IntAct/BioGRID) [PMID 32296183, 33420362]; CSPP1 (BioGRID) [PMID 29395067]; CTC1 (IntAct/BioGRID) [PMID 28514442, 33961781]; CTNNA1 (BioGRID) [PMID 34079125]; CTNNB1 (BioGRID) [PMID 27684187, 34079125]; CWF19L2 (IntAct/BioGRID) [PMID 25416956]; CXADR (BioGRID) [PMID 34079125]; CYLD (BioGRID) [PMID 29395067]; DCAF7 (BioGRID) [PMID 29395067]; DCUN1D1 (IntAct/BioGRID) [PMID 25416956, 32296183]; DGCR6 (BioGRID) [PMID 24722188]; DGCR6L (IntAct/BioGRID) [PMID 25416956]; DHX16 (BioGRID) [PMID 26186194]; DIRAS3 (BioGRID) [PMID 34079125]; DLG4 (IntAct/BioGRID) [PMID 21653829]; DLG5 (BioGRID) [PMID 29395067]; DNAJA1 (BioGRID) [PMID 29395067]; DNAJA2 (BioGRID) [PMID 29395067]; DNALI1 (IntAct) [PMID 32814053]; DNMBP (BioGRID) [PMID 29395067]; DSP (BioGRID) [PMID 29395067]; DUSP4 (IntAct/BioGRID) [PMID 32296183].
LZTS2 interacts with DUSP5 (BioGRID) [PMID 27432908, 28675297]; DYRK1A (IntAct/BioGRID) [PMID 23602568, 26186194, 26949739, 28514442, 29395067, 30773093 and 2 more]; DYRK1B (IntAct/BioGRID) [PMID 23602568, 28514442, 29395067, 32707033, 33961781]; DYRK2 (IntAct/BioGRID) [PMID 25416956]; EAPP (IntAct/BioGRID) [PMID 26186194, 28514442, 33961781]; EGFR (IntAct/BioGRID) [PMID 27956147]; EGLN3 (BioGRID) [PMID 26972000]; EHHADH (IntAct/BioGRID) [PMID 25416956]; EIF3D (IntAct/BioGRID) [PMID 25416956]; EIF4E2 (IntAct/BioGRID) [PMID 25416956]; EIF4ENIF1 (BioGRID) [PMID 29395067]; ELOA (IntAct/BioGRID) [PMID 28514442, 33961781]; EMD (BioGRID) [PMID 34079125]; ENTR1 (BioGRID) [PMID 29395067]; EPB41L4A (BioGRID) [PMID 34079125]; ERCC3 (IntAct/BioGRID) [PMID 28514442, 33961781]; ESR1 (IntAct/BioGRID) [PMID 31527615]; ESR2 (BioGRID) [PMID 29509190]; EXOSC5 (IntAct/BioGRID) [PMID 32296183]; EXPH5 (BioGRID) [PMID 29395067]; EYA2 (IntAct/BioGRID) [PMID 27880917]; FAAP20 (BioGRID) [PMID 29395067]; FAM107A (IntAct/BioGRID) [PMID 25416956]; FAM124B (IntAct/BioGRID) [PMID 25416956]; FAM161A (IntAct/BioGRID) [PMID 25416956, 32296183].
LZTS2 interacts with FAM184A (BioGRID) [PMID 33957083]; FAM221B (IntAct/BioGRID) [PMID 32296183]; FAM50B (IntAct/BioGRID) [PMID 32296183]; FAM74A4 (IntAct/BioGRID) [PMID 25416956]; FAM74A6 (IntAct) [PMID 25416956]; FAM83B (BioGRID) [PMID 29395067]; FAM83H (BioGRID) [PMID 29395067]; FAM90A1 (IntAct/BioGRID) [PMID 32296183]; FANCL (IntAct/BioGRID) [PMID 25416956]; FARSA (BioGRID) [PMID 29395067]; FBF1 (IntAct/BioGRID) [PMID 25416956, 26638075]; FBRSL1 (BioGRID) [PMID 29395067]; FBXW11 (BioGRID) [PMID 29395067]; FEM1C (IntAct/BioGRID) [PMID 25416956]; FGF12 (IntAct/BioGRID) [PMID 25416956]; FGF4 (BioGRID) [PMID 33961781]; FHIP2A (IntAct) [PMID 34882091]; FIBP (BioGRID) [PMID 29395067]; FKBP6 (IntAct/BioGRID) [PMID 25416956, 25910212, 31515488]; FLII (BioGRID) [PMID 29395067]; FLOT1 (BioGRID) [PMID 34079125]; FNDC11 (IntAct/BioGRID) [PMID 25416956]; FOXM1 (BioGRID) [PMID 29395067]; FRG1 (IntAct/BioGRID) [PMID 25416956]; FRMD6 (IntAct/BioGRID) [PMID 25416956].
LZTS2 interacts with FXR1 (IntAct/BioGRID) [PMID 21653829]; GADD45GIP1 (IntAct/BioGRID) [PMID 32296183]; GARRE1 (BioGRID) [PMID 29395067]; GATA1 (IntAct/BioGRID) [PMID 25910212]; GCC1 (IntAct/BioGRID) [PMID 25416956]; GEM (IntAct/BioGRID) [PMID 25416956, 32296183]; GFAP (BioGRID) [PMID 34079125]; GFI1B (IntAct/BioGRID/HPRD) [PMID 16713569]; GIGYF1 (BioGRID) [PMID 29395067]; GIPC1 (IntAct/BioGRID) [PMID 29467281]; GIPC2 (IntAct/BioGRID) [PMID 32296183]; GIT1 (BioGRID) [PMID 29395067]; GJA1 (BioGRID) [PMID 34079125]; GLIDR (BioGRID) [PMID 21516116]; GLYCTK (IntAct/BioGRID) [PMID 32296183]; GMCL2 (IntAct/BioGRID) [PMID 25416956]; GNL3L (IntAct/BioGRID) [PMID 25416956]; GPANK1 (IntAct/BioGRID) [PMID 21516116, 32296183]; GPATCH2L (IntAct/BioGRID) [PMID 25416956]; GRB2 (IntAct/BioGRID) [PMID 25416956]; GSK3A (BioGRID) [PMID 36779422]; GSK3B (BioGRID) [PMID 36779422]; GTF2H1 (IntAct/BioGRID) [PMID 28514442, 33961781]; GTSE1 (IntAct/BioGRID) [PMID 26496610]; HELZ (BioGRID) [PMID 29395067].
LZTS2 interacts with HIC2 (IntAct/BioGRID) [PMID 28514442, 33961781]; HIF1AN (IntAct/BioGRID) [PMID 26972000]; HIPK2 (IntAct/BioGRID) [PMID 28514442, 33961781]; HLA-DPB1 (BioGRID) [PMID 25416956]; HM13 (IntAct/BioGRID) [PMID 25416956]; HNRNPL (BioGRID) [PMID 28611215]; HOMER2 (IntAct/BioGRID) [PMID 25416956]; HOXB9 (IntAct/BioGRID) [PMID 21516116, 32296183]; HROB (BioGRID) [PMID 29395067]; HSPD1 (IntAct/BioGRID) [PMID 21516116, 25416956, 25910212]; HTRA1 (IntAct) [PMID 21622153]; IARS2 (BioGRID) [PMID 29395067]; ICAM5 (IntAct) [PMID 32814053]; IGFN1 (IntAct/BioGRID) [PMID 32296183]; INO80B (IntAct/BioGRID) [PMID 32296183]; IQCE (IntAct/BioGRID) [PMID 24722188]; IQCN (IntAct/BioGRID) [PMID 25416956, 28514442, 33961781]; IQGAP1 (IntAct/BioGRID) [PMID 26496610]; ISCA1 (IntAct/BioGRID) [PMID 26186194, 28514442, 33961781]; KANK2 (BioGRID) [PMID 29395067]; KAT5 (IntAct/BioGRID) [PMID 25416956, 32296183]; KAZN (IntAct/BioGRID) [PMID 25416956]; KCNK3 (IntAct) [PMID 36012204]; KIAA0753 (BioGRID) [PMID 29395067]; KIAA1217 (BioGRID) [PMID 29395067].
LZTS2 interacts with KIAA1671 (BioGRID) [PMID 29395067]; KIF14 (BioGRID) [PMID 29395067]; KIF7 (IntAct/BioGRID) [PMID 28514442, 29395067, 33961781]; KIF9 (IntAct/BioGRID) [PMID 25416956]; KIFC3 (IntAct/BioGRID) [PMID 25416956, 32296183]; KLF11 (IntAct) [PMID 32814053]; KLHL15 (BioGRID) [PMID 29395067]; KPNA2 (IntAct/BioGRID) [PMID 25416956]; KRAS (BioGRID) [PMID 34079125]; KRT19 (BioGRID) [PMID 34079125]; KRT8 (BioGRID) [PMID 34079125]; LAMP2 (BioGRID) [PMID 34079125]; LAMTOR1 (BioGRID) [PMID 34079125]; LASP1 (IntAct/BioGRID) [PMID 25416956]; LATS1 (IntAct/BioGRID) [PMID 24255178, 34079125]; LATS2 (BioGRID) [PMID 24255178, 29395067]; LCK (IntAct/BioGRID) [PMID 25416956, 34079125]; LIN37 (IntAct/BioGRID) [PMID 25416956]; LMO1 (IntAct/BioGRID) [PMID 25416956]; LMO2 (IntAct/BioGRID) [PMID 25416956]; LMO3 (IntAct/BioGRID) [PMID 32296183]; LYN (BioGRID) [PMID 34079125]; LZTS1 (IntAct/BioGRID) [PMID 26186194, 28514442, 29395067, 33961781, 35271311]; LZTS3 (BioGRID) [PMID 33961781]; MAB21L3 (IntAct/BioGRID) [PMID 25416956, 32296183].
LZTS2 interacts with MAGEB4 (IntAct/BioGRID) [PMID 25416956]; MAP3K7 (BioGRID) [PMID 29395067]; MAPK1 (IntAct/BioGRID) [PMID 31980649, 32296183]; MARF1 (BioGRID) [PMID 29395067]; MAST1 (IntAct/BioGRID) [PMID 32707033]; MCM7 (IntAct) [PMID 23764002]; MDM2 (BioGRID) [PMID 29295817]; MED12 (IntAct/BioGRID) [PMID 26496610]; MEMO1 (IntAct/BioGRID) [PMID 25416956]; MID2 (IntAct/BioGRID) [PMID 32296183]; MIS18BP1 (IntAct/BioGRID) [PMID 28514442, 29395067, 33961781]; MORF4L1 (IntAct/BioGRID) [PMID 25416956, 32296183]; MORF4L2 (IntAct/BioGRID) [PMID 25416956]; MORN3 (IntAct/BioGRID) [PMID 25416956]; MOS (IntAct/BioGRID) [PMID 25416956]; MPDZ (BioGRID) [PMID 33961781]; MPHOSPH9 (BioGRID) [PMID 29395067]; MRM1 (BioGRID) [PMID 33961781]; MTA1 (IntAct/BioGRID) [PMID 25416956]; MTCL2 (IntAct/BioGRID) [PMID 28514442, 33961781]; MYH9 (IntAct/BioGRID) [PMID 26496610]; MYO18A (IntAct/BioGRID) [PMID 26496610]; MYO6 (IntAct/BioGRID) [PMID 29467281]; MYO9A (IntAct/BioGRID) [PMID 28514442, 33961781]; MYOZ1 (IntAct/BioGRID) [PMID 32296183].
LZTS2 interacts with N4BP2 (BioGRID) [PMID 29395067]; NBN (IntAct/BioGRID) [PMID 28514442, 33961781]; NCAPD3 (IntAct/BioGRID) [PMID 28514442, 33961781]; NCAPG2 (BioGRID) [PMID 33961781]; NCAPH2 (IntAct/BioGRID) [PMID 28514442, 33961781]; NCBP2 (IntAct/BioGRID) [PMID 25416956]; NCK2 (IntAct/BioGRID) [PMID 25416956, 26871637]; NCKAP5L (BioGRID) [PMID 29395067]; NDE1 (BioGRID) [PMID 24722188]; NEBL (IntAct/BioGRID) [PMID 25416956]; NEK6 (IntAct/BioGRID) [PMID 25416956, 32296183]; NINL (IntAct/BioGRID) [PMID 16189514, 26638075]; NIP7 (IntAct/BioGRID) [PMID 25416956]; NME7 (BioGRID) [PMID 29395067]; NTAQ1 (IntAct/BioGRID) [PMID 25416956]; NUDT15 (IntAct/BioGRID) [PMID 26186194, 28514442, 33961781]; NUDT19 (BioGRID) [PMID 29395067]; OCLN (BioGRID) [PMID 34079125]; ODF2 (IntAct/BioGRID) [PMID 26638075]; OFD1 (BioGRID) [PMID 29395067]; OTUB2 (IntAct/BioGRID) [PMID 25416956]; PAK5 (IntAct/BioGRID/HPRD) [PMID 16189514]; PAN2 (BioGRID) [PMID 23398456, 29395067]; PAN3 (BioGRID) [PMID 29395067]; PARD3 (BioGRID) [PMID 29395067, 34079125].
LZTS2 interacts with PATL1 (BioGRID) [PMID 29395067]; PATZ1 (IntAct/BioGRID) [PMID 32296183]; PDLIM7 (BioGRID) [PMID 29395067]; PFKM (BioGRID) [PMID 29395067]; PHF1 (IntAct/BioGRID) [PMID 32296183]; PHF19 (IntAct/BioGRID) [PMID 32296183]; PHLDB2 (BioGRID) [PMID 29395067]; PIK3C2A (BioGRID) [PMID 29395067]; PIK3R1 (BioGRID) [PMID 29395067, 33420362]; PIP4K2A (IntAct/BioGRID) [PMID 28514442, 33961781]; PIP4K2B (IntAct/BioGRID) [PMID 28514442, 33961781]; PIP4K2C (IntAct/BioGRID) [PMID 26186194, 28514442, 33961781]; PITX1 (IntAct/BioGRID) [PMID 24722188]; PKHD1 (BioGRID) [PMID 29395067, 34079125]; PKP4 (IntAct/BioGRID) [PMID 25416956]; PLCG1 (IntAct/BioGRID) [PMID 28514442, 33961781]; PLCH1 (BioGRID) [PMID 29395067]; PLEKHA5 (BioGRID) [PMID 29395067]; PLEKHA7 (BioGRID) [PMID 29395067]; PLEKHG1 (BioGRID) [PMID 29395067]; PLEKHN1 (IntAct/BioGRID) [PMID 25416956]; PLK4 (BioGRID) [PMID 24613305]; POLDIP3 (BioGRID) [PMID 25416956, 32296183]; POLR1C (IntAct/BioGRID) [PMID 25416956]; POLR1E (IntAct/BioGRID) [PMID 28514442, 33961781].
LZTS2 interacts with POLR1G (IntAct/BioGRID) [PMID 28514442, 33961781]; PPP1R13B (BioGRID) [PMID 29395067]; PPP1R16A (BioGRID) [PMID 21516116]; PPP1R18 (IntAct/BioGRID) [PMID 25416956]; PQBP1 (IntAct/BioGRID) [PMID 25416956, 26871637]; PRKAA2 (IntAct/BioGRID) [PMID 32296183]; PRKAB2 (IntAct/BioGRID) [PMID 24722188, 25416956]; PRNP (BioGRID) [PMID 36543142]; PRPF18 (IntAct/BioGRID) [PMID 32296183]; PRPF31 (IntAct/BioGRID) [PMID 25910212]; PRR35 (IntAct/BioGRID) [PMID 32296183]; PSMA1 (IntAct/BioGRID) [PMID 25416956]; PTPN18 (BioGRID) [PMID 28675297]; PTPN22 (IntAct/BioGRID) [PMID 27880917]; PTPN3 (BioGRID) [PMID 29395067]; QARS1 (IntAct/BioGRID) [PMID 25416956, 32296183]; R3HDM2 (BioGRID) [PMID 29395067]; RAB11A (BioGRID) [PMID 34079125]; RAB11FIP5 (IntAct/BioGRID) [PMID 28514442]; RAB35 (BioGRID) [PMID 34079125]; RAC1 (IntAct/BioGRID) [PMID 25416956]; RAD51D (IntAct/BioGRID) [PMID 25416956, 25910212, 32296183]; RAF1 (BioGRID) [PMID 36244648]; RAMAC (IntAct/BioGRID) [PMID 25416956]; RANGAP1 (BioGRID) [PMID 35271311].
LZTS2 interacts with RASSF8 (BioGRID) [PMID 29395067]; RAVER1 (BioGRID) [PMID 29395067]; RBFOX1 (IntAct/BioGRID/HPRD) [PMID 16713569]; RBM15 (IntAct/BioGRID) [PMID 25416956]; RBM41 (IntAct/BioGRID) [PMID 25416956]; RBPMS (IntAct/BioGRID/HPRD) [PMID 16189514]; RCOR3 (IntAct/BioGRID) [PMID 25416956]; RECQL4 (IntAct/BioGRID) [PMID 28514442, 33961781]; RHNO1 (IntAct/BioGRID) [PMID 25416956]; RHOB (BioGRID) [PMID 34079125]; RHOXF2 (IntAct/BioGRID/HPRD) [PMID 16189514]; RHPN1 (IntAct/BioGRID) [PMID 28514442, 33961781]; RIGI (BioGRID) [PMID 32513696]; RIN1 (IntAct/BioGRID) [PMID 25416956, 26871637, 32296183]; RNF32 (IntAct/BioGRID) [PMID 21163940]; RNF41 (IntAct/BioGRID) [PMID 25416956, 29560723]; RNF43 (BioGRID) [PMID 34702444]; RPGRIP1L (IntAct/BioGRID) [PMID 26638075, 29395067]; RTP5 (IntAct/BioGRID) [PMID 25416956]; RUNX1T1 (IntAct/BioGRID) [PMID 25416956]; SAMD4B (BioGRID) [PMID 29395067]; SASS6 (BioGRID) [PMID 29395067, 34079125]; SBF1 (IntAct/BioGRID) [PMID 28514442, 33961781]; SCNM1 (IntAct/BioGRID) [PMID 25416956]; SEC16A (BioGRID) [PMID 29395067].
LZTS2 interacts with SEC23B (BioGRID) [PMID 29395067]; SECISBP2 (BioGRID) [PMID 29395067]; SENP1 (BioGRID) [PMID 29395067]; SESTD1 (IntAct/BioGRID) [PMID 26186194, 28514442, 33961781]; SH2D4A (IntAct/BioGRID) [PMID 25416956]; SH3KBP1 (IntAct/BioGRID) [PMID 32296183]; SH3RF2 (IntAct/BioGRID) [PMID 25416956]; SHANK3 (IntAct/BioGRID) [PMID 21653829]; SHFL (IntAct/BioGRID) [PMID 25416956]; SHKBP1 (BioGRID) [PMID 29395067]; SHMT1 (BioGRID) [PMID 29395067]; SHROOM1 (BioGRID) [PMID 29395067]; SIGMAR1 (HPRD) [PMID 16189514]; SIPA1 (BioGRID) [PMID 33961781]; SIPA1L1 (IntAct/BioGRID) [PMID 26186194, 28514442, 29395067, 33961781]; SIPA1L2 (IntAct/BioGRID) [PMID 26186194, 28514442, 29395067, 33961781]; SIPA1L3 (IntAct/BioGRID) [PMID 28514442, 29395067, 33961781]; SLC15A3 (BioGRID) [PMID 25416956]; SLC25A6 (IntAct/BioGRID) [PMID 25416956]; SLC39A14 (IntAct/BioGRID) [PMID 32296183]; SLU7 (IntAct/BioGRID) [PMID 25416956]; SMARCB1 (IntAct/BioGRID) [PMID 27229929, 34591612]; SMARCD1 (IntAct/BioGRID) [PMID 32296183]; SMC2 (IntAct/BioGRID) [PMID 28514442]; SMG5 (BioGRID) [PMID 29395067].
LZTS2 interacts with SMG7 (BioGRID) [PMID 29395067]; SMIM3 (IntAct/BioGRID) [PMID 25416956]; SNHG11 (BioGRID) [PMID 25416956]; SNW1 (IntAct/BioGRID) [PMID 25416956]; SNX31 (IntAct/BioGRID) [PMID 25416956]; SORBS1 (BioGRID) [PMID 29395067]; SORBS2 (BioGRID) [PMID 29395067]; SOX2 (BioGRID) [PMID 34732716]; SPATA2 (IntAct/BioGRID) [PMID 25416956, 29395067]; SPATA24 (IntAct/BioGRID) [PMID 25416956]; SPATC1L (IntAct/BioGRID) [PMID 25416956]; SPG7 (IntAct/BioGRID) [PMID 25416956]; SPTAN1 (IntAct/BioGRID) [PMID 30021884]; SQSTM1 (BioGRID) [PMID 34079125]; SRPK2 (IntAct) [PMID 23602568]; SRSF2 (BioGRID) [PMID 25416956]; SSX2IP (IntAct/BioGRID) [PMID 28514442, 33961781]; STAC (IntAct/BioGRID) [PMID 25416956, 32296183]; STAU1 (BioGRID) [PMID 29395067]; STIL (BioGRID) [PMID 29395067]; STX4 (BioGRID) [PMID 34079125]; STX6 (BioGRID) [PMID 34079125]; STX7 (BioGRID) [PMID 34079125]; SUPV3L1 (IntAct/BioGRID) [PMID 25416956]; SUV39H1 (IntAct/BioGRID) [PMID 25416956, 32296183].
LZTS2 interacts with SYNE3 (BioGRID) [PMID 34079125]; SYNM (BioGRID) [PMID 29395067]; SYNPO (IntAct/BioGRID) [PMID 26496610]; SYT17 (IntAct/BioGRID) [PMID 32296183]; TAB1 (BioGRID) [PMID 29395067]; TARS2 (BioGRID) [PMID 29395067]; TBC1D2B (BioGRID) [PMID 29395067]; TBC1D7 (IntAct/BioGRID) [PMID 25416956]; TBK1 (BioGRID) [PMID 29395067]; TBKBP1 (BioGRID) [PMID 29395067]; TCEA2 (IntAct/BioGRID) [PMID 25416956]; TCHP (IntAct/BioGRID) [PMID 25416956, 29395067]; TEAD4 (IntAct/BioGRID) [PMID 25416956, 32296183]; THAP10 (IntAct/BioGRID) [PMID 25416956]; THAP7 (IntAct/BioGRID) [PMID 25416956, 32296183]; TJP1 (BioGRID) [PMID 34079125]; TLE5 (IntAct/BioGRID) [PMID 32296183]; TNIP2 (BioGRID) [PMID 27609421]; TNIP3 (IntAct/BioGRID) [PMID 25416956, 32296183]; TNRC6A (BioGRID) [PMID 29395067]; TNRC6B (BioGRID) [PMID 29395067]; TNRC6C (BioGRID) [PMID 29395067]; TPR (BioGRID) [PMID 35271311]; TRAF2 (IntAct/BioGRID/HPRD) [PMID 16189514]; TRAF5 (BioGRID) [PMID 26186194].
LZTS2 interacts with TRIM27 (BioGRID) [PMID 29395067, 33961781]; TRIM29 (IntAct/BioGRID) [PMID 16189514, 25416956]; TRIM37 (BioGRID) [PMID 29395067, 32908313]; TRIM42 (IntAct/BioGRID) [PMID 25416956]; TRIM66 (BioGRID) [PMID 31753913]; TROAP (IntAct/BioGRID) [PMID 28514442, 29395067, 33961781]; TSC1 (IntAct/BioGRID) [PMID 21653829]; TSNAX (IntAct/BioGRID) [PMID 25416956]; TSSC4 (IntAct/BioGRID) [PMID 26186194, 28514442, 33961781]; TSSK2 (IntAct/BioGRID) [PMID 32296183]; TSSK3 (IntAct/BioGRID) [PMID 32296183]; TTC23 (IntAct/BioGRID) [PMID 25416956, 32296183]; TTC28 (BioGRID) [PMID 29395067]; TTC31 (IntAct/BioGRID) [PMID 28514442, 29395067, 33961781]; TTLL10 (IntAct/BioGRID) [PMID 32296183]; TTLL4 (IntAct/BioGRID) [PMID 26186194, 28514442, 33961781]; TUBA8 (BioGRID) [PMID 25416956]; TXNL4A (IntAct/BioGRID) [PMID 25416956]; UBASH3A (IntAct/BioGRID) [PMID 32296183]; UBASH3B (IntAct/BioGRID) [PMID 32296183]; UNC119 (IntAct/BioGRID) [PMID 28514442, 33961781]; UNC119B (BioGRID) [PMID 29395067, 33961781]; USF2 (IntAct/BioGRID) [PMID 25416956]; USP2 (IntAct/BioGRID) [PMID 25416956, 32296183]; USP54 (BioGRID) [PMID 29395067].
LZTS2 interacts with UTP14C (BioGRID) [PMID 25416956]; VASP (BioGRID) [PMID 34079125]; VEZF1 (IntAct/BioGRID) [PMID 32296183]; VIM (BioGRID) [PMID 34079125]; VPS33A (BioGRID) [PMID 29778605]; VPS33B (BioGRID) [PMID 29778605]; WDCP (BioGRID) [PMID 29395067]; WDR33 (IntAct/BioGRID) [PMID 28514442, 33961781]; WDR6 (BioGRID) [PMID 29395067]; WT1-AS (IntAct/BioGRID) [PMID 25416956]; WWOX (BioGRID) [PMID 24550385]; XPO1 (BioGRID) [PMID 26673895]; YAP1 (BioGRID) [PMID 27684187]; YTHDC1 (BioGRID) [PMID 21988832]; YWHAG (IntAct/BioGRID) [PMID 28514442, 33961781]; ZBTB25 (IntAct/BioGRID) [PMID 25416956]; ZBTB38 (IntAct/BioGRID) [PMID 25416956]; ZC2HC1C (IntAct/BioGRID) [PMID 32296183]; ZFP36 (BioGRID) [PMID 29395067]; ZFPL1 (BioGRID) [PMID 34079125]; ZGPAT (IntAct/BioGRID) [PMID 25416956, 26871637, 32296183]; ZKSCAN3 (IntAct/BioGRID) [PMID 25416956]; ZMAT1 (BioGRID) [PMID 25416956]; ZMAT2 (IntAct/BioGRID) [PMID 25416956]; ZMYM1 (IntAct/BioGRID) [PMID 28514442, 33961781].
LZTS2 interacts with ZMYM6 (IntAct/BioGRID) [PMID 28514442, 33961781]; ZMYND19 (IntAct/BioGRID) [PMID 21516116, 25416956]; ZNF124 (IntAct/BioGRID) [PMID 32296183]; ZNF20 (IntAct/BioGRID) [PMID 25416956]; ZNF250 (IntAct/BioGRID) [PMID 25416956]; ZNF324 (IntAct/BioGRID) [PMID 28514442]; ZNF408 (IntAct/BioGRID) [PMID 28514442, 32296183, 33961781]; ZNF414 (BioGRID) [PMID 33961781]; ZNF417 (IntAct/BioGRID) [PMID 25416956, 32296183]; ZNF426 (IntAct/BioGRID) [PMID 25416956]; ZNF446 (IntAct/BioGRID) [PMID 25416956]; ZNF490 (IntAct/BioGRID) [PMID 25416956]; ZNF512B (IntAct/BioGRID) [PMID 15231748]; ZNF572 (IntAct/BioGRID) [PMID 25416956, 32296183]; ZNF581 (IntAct/BioGRID/HPRD) [PMID 16189514, 25416956]; ZNF644 (IntAct/BioGRID) [PMID 28514442, 33961781]; ZNF648 (IntAct/BioGRID) [PMID 32296183]; ZNF74 (BioGRID) [PMID 33961781]; ZNF785 (IntAct/BioGRID) [PMID 28514442, 33961781].